Set: BLK
Species: Homo sapiens
Database: Harmonizome dataset Pathway Commons Protein-Protein Interactions
Description: BLK proto-oncogene, Src family tyrosine kinase. This gene encodes a nonreceptor tyrosine-kinase of the src family of proto-oncogenes that are typically involved in cell proliferation and differentiation. The protein has a role in B-cell receptor signaling and B-cell development. The protein also stimulates insulin synthesis and secretion in response to glucose and enhances the expression of several pancreatic beta-cell transcription factors. [provided by RefSeq, Aug 2010] (NCBI Entrez Gene Database, 640)
Link: http://www.ncbi.nlm.nih.gov/gene/640
Set type: interacting protein
Association: protein-protein associations from low-throughput or high-throughput protein-protein interaction data
Measurement: association by data aggregation

Genes (163):
ITK, HSP90AA1, SLK, CAMKK2, UBE3A, IGLC1, IGKV1-5, KLRG1, FCGR2B, BCAS2, MAPK11, EGFR, EPHA7, EFNB3, IGLC3, BCAR1, FYN, CBLB, CSK, CDK12, PTK2B, CDK3, PTPN6, MAPK14, TBK1,
LAT2, ABL1, IGLC2, GRB2, FES, HSP90AB1, RPS6KA6, CAMK2B, GPC1, ULK3, CSNK1A1L, NLK, RPS6KA3, EPHA5, GAB1, SRC, RPS6KA1, KIT, CDK2, TRIM28, CDK7, CD79B, BTK, MYC, CDK5,
MELK, IGF1R, JUN, PIK3CA, PRKCD, SHC1, VAV1, EGF, IGHD, CAMK2D, EFNB1, SLA, FOS, BCL2, TYK2, PLK1, RPS6KA4, CBL, EFNA1, PIK3R1, EFNB2, CSNK1E, ATM, CAMK2A, LAT,
SNCA, CDK1, AFDN, INSR, PRKCG, EPHA3, SPHK1, CTR9, ERBB2, PLA2G4A, FGR, MAP3K2, FER, MET, EPHA1, IGHM, IGKV4-1, CSNK1G1, AURKB, CSNK1G3, ATR, NGEF, TEC, GNAI1, IGLC6,
PRKDC, EPHB4, MAP4K2, PXN, MAX, STAT3, PTK2, TRPV6, DAPP1, PAK4, CDK9, GNAI3, PDGFB, EPHB3, CRIPTO, YES1, GNAO1, PLCG2, PRKAA1, NEK9, HCLS1, ABL2, BCR, EPHA2, AKT1,
GNAI2, STK16, LYN, HCK, PKM, IGKC, WEE1, VAV2, EPHB2, MAP3K11, FCGR2A, ROCK2, MTOR, CSNK1G2, PDGFRB, PHKG2, CSNK1A1, SOS1, AR, CSNK1D, S1PR1, MAPK15, CD79A, TNK1, BCL2L1,
GNAZ, PTPN13, TAF1, DOK1, SGK1, AURKA, PTPN11, MAPK3, EPHA4, PIK3C2A, FCGR2C, EPHB1, MAPK1
